Compound: PFI-1
Species: Homo sapiens
Database: Probes & Drugs

Targets (5):
- BRD3 (bromodomain containing 3): antagonist
- BRD2 (bromodomain containing 2): antagonist
- BRDT (bromodomain testis associated): antagonist
- BRD4 (bromodomain containing 4): inhibitor, antagonist; biochemical pActivity 6.66; cellular pActivity 5.7
- CREBBP (CREB binding lysine acetyltransferase): biochemical pActivity 4.31
